Organism: Homo sapiens
Source: Enrichr library Tabula Sapiens
Set type: marker genes of a cell type
Resource: https://tabula-sapiens-portal.ds.czbiohub.org/

Genes (100):
- ADIRF (adipogenesis regulatory factor)
- BTG2 (BTG anti-proliferation factor 2)
- CKM (creatine kinase, M-type)
- CMYA5 (cardiomyopathy associated 5)
- COX6A2 (cytochrome c oxidase subunit 6A2)
- COX7A1 (cytochrome c oxidase subunit 7A1)
- COXFA4 (cytochrome c oxidase associated subunit FA4)
- CRYAB (crystallin alpha B)
- DES (desmin)
- EEF1A1 (eukaryotic translation elongation factor 1 alpha 1)
- EEF2 (eukaryotic translation elongation factor 2)
- EGR1 (early growth response 1)
- EIF1 (eukaryotic translation initiation factor 1)
- FAU (FAU ubiquitin like and ribosomal protein S30 fusion)
- FKBP5 (FKBP prolyl isomerase 5)
- FOS (Fos proto-oncogene, AP-1 transcription factor subunit)
- FTH1 (ferritin heavy chain 1)
- GAPDH (glyceraldehyde-3-phosphate dehydrogenase)
- HSP90AA1 (heat shock protein 90 alpha family class A member 1)
- HSPB1 (heat shock protein family B (small) member 1)
- MB (myoglobin)
- MT-ATP6 (mitochondrially encoded ATP synthase 6)
- MT-CO1 (mitochondrially encoded cytochrome c oxidase I)
- MT-CO2 (mitochondrially encoded cytochrome c oxidase II)
- MT-CO3 (mitochondrially encoded cytochrome c oxidase III)
- MT-CYB (mitochondrially encoded cytochrome b)
- MT-ND1 (mitochondrially encoded NADH dehydrogenase 1)
- MT-ND2 (mitochondrially encoded NADH dehydrogenase 2)
- MT-ND3 (mitochondrially encoded NADH dehydrogenase 3)
- MT-ND4 (mitochondrially encoded NADH dehydrogenase 4)
- MT-ND5 (mitochondrially encoded NADH dehydrogenase 5)
- MT1E (metallothionein 1E)
- MT1X (metallothionein 1X)
- MT2A (metallothionein 2A)
- MYBPC1 (myosin binding protein C1)
- MYH2 (myosin heavy chain 2)
- MYL1 (myosin light chain 1)
- MYL11 (myosin light chain 11)
- NEB (nebulin)
- PDK4 (pyruvate dehydrogenase kinase 4)
- RPL11 (ribosomal protein L11)
- RPL12 (ribosomal protein L12)
- RPL13A (ribosomal protein L13a)
- RPL15 (ribosomal protein L15)
- RPL18 (ribosomal protein L18)
- RPL18A (ribosomal protein L18a)
- RPL19 (ribosomal protein L19)
- RPL23A (ribosomal protein L23a)
- RPL27A (ribosomal protein L27a)
- RPL29 (ribosomal protein L29)
- RPL30 (ribosomal protein L30)
- RPL32 (ribosomal protein L32)
- RPL34 (ribosomal protein L34)
- RPL35 (ribosomal protein L35)
- RPL35A (ribosomal protein L35a)
- RPL37 (ribosomal protein L37)
- RPL37A (ribosomal protein L37a)
- RPL38 (ribosomal protein L38)
- RPL39 (ribosomal protein L39)
- RPL41 (ribosomal protein L41)
- RPL7A (ribosomal protein L7a)
- RPL8 (ribosomal protein L8)
- RPL9 (ribosomal protein L9)
- RPLP1 (ribosomal protein lateral stalk subunit P1)
- RPLP2 (ribosomal protein lateral stalk subunit P2)
- RPS11 (ribosomal protein S11)
- RPS13 (ribosomal protein S13)
- RPS14 (ribosomal protein S14)
- RPS15 (ribosomal protein S15)
- RPS15A (ribosomal protein S15a)
- RPS16 (ribosomal protein S16)
- RPS18 (ribosomal protein S18)
- RPS19 (ribosomal protein S19)
- RPS2 (ribosomal protein S2)
- RPS23 (ribosomal protein S23)
- RPS24 (ribosomal protein S24)
- RPS25 (ribosomal protein S25)
- RPS27 (ribosomal protein S27)
- RPS27A (ribosomal protein S27a)
- RPS28 (ribosomal protein S28)
- RPS3A (ribosomal protein S3A)
- RPS4X (ribosomal protein S4 X-linked)
- RPS6 (ribosomal protein S6)
- RPS8 (ribosomal protein S8)
- RPS9 (ribosomal protein S9)
- SLC25A4 (solute carrier family 25 member 4)
- SOD2 (superoxide dismutase 2)
- SYNPO2 (synaptopodin 2)
- TCAP (titin-cap)
- TNNC2 (troponin C2, fast skeletal type)
- TNNI2 (troponin I2, fast skeletal type)
- TNNT3 (troponin T3, fast skeletal type)
- TPM1 (tropomyosin 1)
- TPT1 (tumor protein, translationally-controlled 1)
- TRDN (triadin)
- TXNIP (thioredoxin interacting protein)
- UQCRB (ubiquinol-cytochrome c reductase binding protein)
- YBX1 (Y-box binding protein 1)
- YBX3 (Y-box binding protein 3)
- ZFP36 (ZFP36 zinc finger CCCH-type)

Gene list: Thymus-fast Muscle Cell
